Gene list: TG(18:1(9Z)/22:5(7Z,10Z,13Z,16Z,19Z)/22:5(7Z,10Z,13Z,16Z,19Z))
Species: Homo sapiens
Database: Harmonizome dataset HMDB Metabolites of Enzymes
Link: http://www.hmdb.ca/metabolites/HMDB50258
Set type: metabolite
Association: protein-metabolite associations by manual literature curation
Measurement: association by literature curation

Genes (34):
- APOA1 (apolipoprotein A1)
- APOA4 (apolipoprotein A4)
- APOA5 (apolipoprotein A5)
- APOB (apolipoprotein B)
- APOC3 (apolipoprotein C3)
- APOE (apolipoprotein E)
- CD36 (CD36 molecule (CD36 blood group))
- CEL (carboxyl ester lipase)
- CES1 (carboxylesterase 1)
- CETP (cholesteryl ester transfer protein)
- CPT1A (carnitine palmitoyltransferase 1A)
- CPT1B (carnitine palmitoyltransferase 1B)
- CPT2 (carnitine palmitoyltransferase 2)
- DGAT1 (diacylglycerol O-acyltransferase 1)
- DGAT2 (diacylglycerol O-acyltransferase 2)
- LIPA (lipase A, lysosomal acid type)
- LIPC (lipase C, hepatic type)
- LIPE (lipase E, hormone sensitive type)
- LIPF (lipase F, gastric type)
- LIPG (lipase G, endothelial type)
- LPL (lipoprotein lipase)
- MGLL (monoglyceride lipase)
- MOGAT1 (monoacylglycerol O-acyltransferase 1)
- MOGAT2 (monoacylglycerol O-acyltransferase 2)
- MOGAT3 (monoacylglycerol O-acyltransferase 3)
- MTTP (microsomal triglyceride transfer protein)
- P4HB (prolyl 4-hydroxylase subunit beta)
- PLB1 (phospholipase B1)
- PNLIP (pancreatic lipase)
- PNLIPRP1 (pancreatic lipase related protein 1)
- PNLIPRP2 (pancreatic lipase related protein 2 (gene/pseudogene))
- PNPLA3 (patatin like domain 3, 1-acylglycerol-3-phosphate O-acyltransferase)
- PNPLA4 (patatin like domain 4, phospholipase and triacylglycerol lipase)
- SLC27A1 (solute carrier family 27 member 1)
